# calcium ion import across plasma membrane

Organism: Macaca mulatta
Source: Gene Ontology annotations
Aspect: biological process
Evidence codes: IBA biological aspect of ancestor; IEA electronic annotation

The directed movement of calcium ions from outside of a cell, across the plasma membrane and into the cytosol.

Genes annotated directly (6):
- SLC24A4 (solute carrier family 24 member 4): involved in, IEA
- TRPV5 (transient receptor potential cation channel subfamily V member 5): involved in, IBA; IEA
- TRPM1 (transient receptor potential cation channel subfamily M member 1): involved in, IEA
- TRPV6 (transient receptor potential cation channel subfamily V member 6): involved in, IBA; IEA
- TRPV1 (transient receptor potential cation channel subfamily V member 1): involved in, IBA; IEA
- SLC24A2 (solute carrier family 24 member 2): involved in, IEA

Genes annotated directly: involved in, IBA (10):
CACNA1A, CACNA1B, CACNA1C, CACNA1D, CACNA1E, CACNA1F, CACNA1S, TRPV2, TRPV3, TRPV4

Identifier: GO:0098703
Synonyms: calcium ion import into cell; calcium ion uptake into cell
Parent terms: is a calcium ion import; is a calcium ion transmembrane import into cytosol; is a inorganic cation import across plasma membrane; is a calcium ion import into cytosol
